# Parkinson-dementia complex of Guam ORPHA:90020

Organism: Homo sapiens
Source: Enrichr library Orphanet Augmented 2021
Set type: genes associated with a disease
Resource: http://www.orphadata.org/

Genes (102):
- POMP (proteasome maturation protein)
- METTL5 (methyltransferase 5, N6-adenosine)
- PSMC6 (proteasome 26S subunit, ATPase 6)
- SRFBP1 (serum response factor binding protein 1)
- ETFA (electron transfer flavoprotein subunit alpha)
- DARS1 (aspartyl-tRNA synthetase 1)
- DLD (dihydrolipoamide dehydrogenase)
- NMD3 (NMD3 ribosome export adaptor)
- BRIX1 (biogenesis of ribosomes BRX1)
- TYW3 (tRNA-yW synthesizing protein 3 homolog)
- MIX23 (mitochondrial matrix import factor 23)
- PSMA3 (proteasome 20S subunit alpha 3)
- TCEA1 (transcription elongation factor A1)
- PSMD14 (proteasome 26S subunit, non-ATPase 14)
- TRMT10C (tRNA methyltransferase 10C, mitochondrial RNase P subunit)
- COPS2 (COP9 signalosome subunit 2)
- RTRAF (RNA transcription, translation and transport factor)
- PRPF40A (pre-mRNA processing factor 40A)
- NOL11 (nucleolar protein 11)
- RPS27A (ribosomal protein S27a)
- SSB (small RNA binding exonuclease protection factor La)
- TMX1 (thioredoxin related transmembrane protein 1)
- LARP4 (La ribonucleoprotein 4)
- NPM1 (nucleophosmin 1)
- PSMA4 (proteasome 20S subunit alpha 4)
- ESF1 (ESF1 nucleolar pre-rRNA processing protein)
- RIOK2 (RIO kinase 2)
- MTIF2 (mitochondrial translational initiation factor 2)
- GFM1 (G elongation factor mitochondrial 1)
- SSBP1 (single stranded DNA binding protein 1)
- LSM3 (LSM3 homolog, U6 small nuclear RNA and mRNA degradation associated)
- YEATS4 (YEATS domain containing 4)
- NAA15 (N-alpha-acetyltransferase 15, NatA auxiliary subunit)
- CCT8 (chaperonin containing TCP1 subunit 8)
- SNRPG (small nuclear ribonucleoprotein polypeptide G)
- PSMC2 (proteasome 26S subunit, ATPase 2)
- CBX3 (chromobox 3)
- CEBPZ (CCAAT enhancer binding protein zeta)
- NUP37 (nucleoporin 37)
- G3BP1 (G3BP stress granule assembly factor 1)
- UCHL5 (ubiquitin C-terminal hydrolase L5)
- NOL10 (nucleolar protein 10)
- AIMP1 (aminoacyl tRNA synthetase complex interacting multifunctional protein 1)
- EIF3E (eukaryotic translation initiation factor 3 subunit E)
- CETN3 (centrin 3)
- ABCE1 (ATP binding cassette subfamily E member 1)
- THOC2 (THO complex subunit 2)
- ZC3H15 (zinc finger CCCH-type containing 15)
- WDR36 (WD repeat domain 36)
- EIF3M (eukaryotic translation initiation factor 3 subunit M)
- NOC3L (NOC3 like DNA replication regulator)
- MRPS33 (mitochondrial ribosomal protein S33)
- C11orf58 (chromosome 11 open reading frame 58)
- NAE1 (NEDD8 activating enzyme E1 subunit 1)
- TOMM5 (translocase of outer mitochondrial membrane 5)
- PSMA2 (proteasome 20S subunit alpha 2)
- UTP15 (UTP15 small subunit processome component)
- SRP72 (signal recognition particle 72)
- TRPM7 (transient receptor potential cation channel subfamily M member 7)
- DCAF13 (DDB1 and CUL4 associated factor 13)
- WDR43 (WD repeat domain 43)
- EIF2S1 (eukaryotic translation initiation factor 2 subunit alpha)
- SNRPE (small nuclear ribonucleoprotein polypeptide E)
- PARK7 (Parkinsonism associated deglycase)
- MRPL47 (mitochondrial ribosomal protein L47)
- NOP58 (NOP58 ribonucleoprotein)
- MAGOHB (mago homolog B, exon junction complex subunit)
- TMA16 (translation machinery associated 16 homolog)
- MTDH (metadherin)
- PFDN4 (prefoldin subunit 4)
- NIFK (nucleolar protein interacting with the FHA domain of MKI67)
- TFAM (transcription factor A, mitochondrial)
- RSL1D1 (ribosomal L1 domain containing 1)
- EEF1E1 (eukaryotic translation elongation factor 1 epsilon 1)
- NDUFS4 (NADH:ubiquinone oxidoreductase subunit S4)
- MRPL13 (mitochondrial ribosomal protein L13)
- PMPCB (peptidase, mitochondrial processing subunit beta)
- MRPL3 (mitochondrial ribosomal protein L3)
- TIPIN (TIMELESS interacting protein)
- RPF2 (ribosome production factor 2 homolog)
- RPL7 (ribosomal protein L7)
- HAT1 (histone acetyltransferase 1)
- KRR1 (KRR1 small subunit processome component)
- RRP15 (ribosomal RNA processing 15 homolog)
- TMEM126B (transmembrane protein 126B)
- INTS13 (integrator complex subunit 13)
- UQCRH (ubiquinol-cytochrome c reductase hinge protein)
- THOC7 (THO complex subunit 7)
- GPN3 (GPN-loop GTPase 3)
- RARS1 (arginyl-tRNA synthetase 1)
- AK6 (adenylate kinase 6)
- METAP2 (methionyl aminopeptidase 2)
- PRELID3B (PRELI domain containing 3B)
- RBIS (ribosomal biogenesis factor)
- MRPS18C (mitochondrial ribosomal protein S18C)
- RAN (RAN, member RAS oncogene family)
- RSL24D1 (ribosomal L24 domain containing 1)
- GTPBP4 (GTP binding protein 4)
- MTREX (Mtr4 exosome RNA helicase)
- MRPL1 (mitochondrial ribosomal protein L1)
- TATDN1 (TatD DNase domain containing 1)
- LSM5 (LSM5 homolog, U6 small nuclear RNA and mRNA degradation associated)
